Set: PMC5577301-in-17-237-s002.xls-TOL Up signature-TOL Up-Regulated Signature Genes 110
Species: Homo sapiens
Database: Enrichr library Rummagene signatures
Study: PMC5577301
Set type: gene sets mined from supplementary tables of open-access papers
Resource: https://rummagene.com/

Labelled up (82):
- NR3C2 (nuclear receptor subfamily 3 group C member 2)
- FCRL2 (Fc receptor like 2)
- POU2AF1 (POU class 2 homeobox associating factor 1)
- PLPP5 (phospholipid phosphatase 5)
- GPR183 (G protein-coupled receptor 183)
- CD200 (CD200 molecule)
- PRAG1 (PEAK1 related, kinase-activating pseudokinase 1)
- RPL23 (ribosomal protein L23)
- ABCB4 (ATP binding cassette subfamily B member 4)
- CD79A (CD79a molecule)
- CXCR5 (C-X-C motif chemokine receptor 5)
- ADGRG5 (adhesion G protein-coupled receptor G5)
- MZB1 (marginal zone B and B1 cell specific protein)
- VPREB3 (V-set pre-B cell surrogate light chain 3)
- AKR1C1 (aldo-keto reductase family 1 member C1)
- BTLA (B and T lymphocyte associated)
- UBASH3A (ubiquitin associated and SH3 domain containing A)
- AKR1C3 (aldo-keto reductase family 1 member C3)
- SWAP70 (switching B cell complex subunit SWAP70)
- MEOX1 (mesenchyme homeobox 1)
- FCER2 (Fc epsilon receptor II)
- CDCA7L (cell division cycle associated 7 like)
- NOG (noggin)
- DSP (desmoplakin)
- FCRL1 (Fc receptor like 1)
- ZNF260 (zinc finger protein 260)
- PLEKHA1 (pleckstrin homology domain containing A1)
- SH2D1B (SH2 domain containing 1B)
- GZMH (granzyme H)
- CD22 (CD22 molecule)
- CCR7 (C-C motif chemokine receptor 7)
- NOC3L (NOC3 like DNA replication regulator)
- PNOC (prepronociceptin)
- SCN3A (sodium voltage-gated channel alpha subunit 3)
- CD19 (CD19 molecule)
- CD72 (CD72 molecule)
- PYHIN1 (pyrin and HIN domain family member 1)
- FCRLA (Fc receptor like A)
- BLK (BLK proto-oncogene, Src family tyrosine kinase)
- ADAM28 (ADAM metallopeptidase domain 28)
- STRBP (spermatid perinuclear RNA binding protein)
- TNFRSF17 (TNF receptor superfamily member 17)
- EBF1 (EBF transcription factor 1)
- OCIAD2 (OCIA domain containing 2)
- CLIC3 (CLIC family member 3)
- PLEKHG1 (pleckstrin homology and RhoGEF domain containing G1)
- PTGDS (prostaglandin D2 synthase)
- PTPRK (protein tyrosine phosphatase receptor type K)
- CCL4L2 (C-C motif chemokine ligand 4 like 2)
- IL4 (interleukin 4)
- BLNK (B cell linker)
- E2F5 (E2F transcription factor 5)
- HLA-DOB (major histocompatibility complex, class II, DO beta)
- AKR1C4 (aldo-keto reductase family 1 member C4)
- MNDA (myeloid cell nuclear differentiation antigen)
- AKR1C2 (aldo-keto reductase family 1 member C2)
- IGLL1 (immunoglobulin lambda like polypeptide 1)
- CCL4L1 (C-C motif chemokine ligand 4 like 1)
- SNX9 (sorting nexin 9)
- TCL1A (TCL1 family AKT coactivator A)
- CDKN1C (cyclin dependent kinase inhibitor 1C)
- RTP4 (receptor transporter protein 4)
- GPR18 (G protein-coupled receptor 18)
- MS4A1 (membrane spanning 4-domains A1)
- IGLL5 (immunoglobulin lambda like polypeptide 5)
- PTGDR2 (prostaglandin D2 receptor 2)
- GZMB (granzyme B)
- AGPAT5 (1-acylglycerol-3-phosphate O-acyltransferase 5)
- STAP1 (signal transducing adaptor family member 1)
- PCDH9 (protocadherin 9)
- CD247 (CD247 molecule)
- BACH2 (BACH transcriptional regulator 2)
- CCL4 (C-C motif chemokine ligand 4)
- NIBAN3 (niban apoptosis regulator 3)
- BANK1 (B cell scaffold protein with ankyrin repeats 1)
- JCHAIN (joining chain of multimeric IgA and IgM)
- TSPAN13 (tetraspanin 13)
- ZWINT (ZW10 interacting kinetochore protein)
- QRSL1 (glutaminyl-tRNA amidotransferase subunit QRSL1)
- PKIG (cAMP-dependent protein kinase inhibitor gamma)
- ICOS (inducible T cell costimulator)
- CCR6 (C-C motif chemokine receptor 6)
